Organism: Schizosaccharomyces pombe
Source: Gene Ontology annotations
Aspect: biological process
Evidence codes: IBA biological aspect of ancestor; IEA electronic annotation

Genes annotated directly (1):
- gtb1 (gamma-tubulin): involved in, IBA; IEA

Genes annotated directly: involved in, IEA (7):
clp1 cnd1 dad2 peg1 cnp3 duo1 mis12

Genes annotated directly: involved in, IBA (19):
- alp16 (gamma tubulin complex GCP6 subunit Alp16)
- alp4 (gamma tubulin complex GCP2 subunit Alp4)
- alp6 (gamma tubulin complex GCP3 subunit Alp6)
- apc10 (anaphase-promoting complex substrate recognition subunit Apc10)
- atb2 (tubulin alpha 2)
- cdt1 (DNA replication licensing factor Cdt1)
- cnp20 (centromere receptor protein cnp20)
- gfh1 (gamma tubulin complex GCP4 subunit Gfh1)
- hrk1 (haspin-like kinase Hrk1)
- mcl1 (DNA polymerase alpha accessory factor Mcl1)
- mod21 (gamma tubulin complex GCP5 subunit Mod21)
- nda2 (tubulin alpha 1)
- nda3 (beta-1 tubulin)
- ppa1 (serine/threonine protein phosphatase PP2A catalytic subunit Ppa1)
- ppa2 (serine/threonine protein phosphatase PP2A catalytic subunit Ppa2)
- rad3 (ATR checkpoint kinase Rad3)
- skp1 (SCF ubiquitin ligase complex subunit Skp1)
- tel1 (ATM checkpoint kinase)
- wip1 (CENP-W family protein Wip1)

Further genes annotated to more specific terms (275):
acp1, acp2, act1, adf1, ags1, alp14, alp7, apc14, apc2, apc5, apq12, arf6, ark1, art1, ase1, ask1, bgs1, bgs4, bir1, blt1, bqt4, brr6, bub1, bub3, cam1,
cdc1, cdc10, cdc12, cdc13, cdc15, cdc17, cdc18, cdc2, cdc20, cdc24, cdc25, cdc27, cdc3, cdc31, cdc4, cdc45, cdc48, cdc6, cdc8, cdm1, cdr1, cdr2, cds1, chk1, chr4,
cig1, cig2, cmp7, cnd2, cnd3, cnp1, crb2, crs1, csi1, csi2, csk1, csm1, ctp1, cut1, cut11, cut12, cut14, cut2, cut20, cut3, cut4, cut6, cut7, cyk3, dad1,
dad3, dad4, dad5, dam1, dfp1, dhc1, did2, did4, dis1, dlc1, dma1, dna2, dpb2, dpb3, dpb4, drc1, efr3, eme1, ept1, exo1, fas2, fbh1, fic1, fin1, fml1,
fml2, for3, gcn1, gcn2, gef2, hhp2, hht1, hht2, hht3, hob3, hsk1, hta1, hta2, hus1, imp1, imp2, kin1, klp2, klp5, klp6, klp9, kms2, ksp1, lem2, les1,
mad1, mad2, mad3, mal3, mcm2, mcm3, mcm4, mcm5, mcm6, mcm7, mdb1, mde4, mgs1, mid1, mis13, mis14, mis20, mis4, mis6, mph1, mrc1, mre11, msd1, mto1, mto2,
mus81, myo1, myo2, myp2, mzt1, naa25, nbl1, nbs1, ndc80, nnf1, nnk1, nod1, nsk1, nuc2, nuf2, nup132, opy1, orc5, par1, pat1, pcf1, pcf2, pcf3, pcn1, pcp1,
pfh1, pic1, pim1, pkl1, pli1, plo1, pmt3, pol1, pom1, ppc89, ppe1, ppk24, psc3, psf1, psm1, psm3, ptp4, puc1, pxl1, rad1, rad17, rad21, rad24, rad25, rad26,
rad31, rad4, rad50, rad51, rad52, rad9, res1, res2, rfc1, rfc2, rfc3, rfc4, rfc5, rga7, rlc1, rng10, rng2, rng8, rng9, rnh1, rnh202, rnh203, rpn10, rqh1, rum1,
sad1, sap1, sbg1, set9, sfi1, sfr1, sgo1, sgo2, sid2, sld3, slp1, slx8, smi1, sos7, spb70, spc19, spc24, spc34, spc7, spn1, spn2, spn3, spn4, SPOM_SPAC6B12.13, SPOM_SPAC9G1.08C,
SPOM_SPCC737.07C, srs2, srw1, ssl3, stg1, suc1, swi6, top1, top2, trs120, tts1, ubp15, ubx3, uds1, vps20, vps24, vps32, vps4, wdr8, wee1, whi5, wsp1, ypa1, ypa2, ypt3

GO term: mitotic cell cycle
Progression through the phases of the mitotic cell cycle, the most common eukaryotic cell cycle, which canonically comprises four successive phases called G1, S, G2, and M and includes replication of the genome and the subsequent segregation of chromosomes into daughter cells. In some variant cell cycles nuclear replication or nuclear division may not be followed by cell division, or G1 and G2 phases may be absent.
Identifier: GO:0000278
Parent terms: is a cell cycle
Child terms with annotated genes: mitotic cell cycle process (295)
